# ITK human kinase ARCHS4 coexpression

Organism: Homo sapiens
Source: Enrichr library ARCHS4 Kinases Coexp
Set type: genes whose expression correlates most with the named gene across public RNA-seq samples
Resource: http://amp.pharm.mssm.edu/archs4

Genes (299):
C11orf21 TRBV3-1 VAV1 ERN1 LEF1 STAT5B CYTH4 IL2RB CDC42SE1 SEMA4D CASP8 GRK2 TXK RUNX3 GIMAP1-GIMAP5 TAGAP SYNE3 RASA3 SLC7A6 GIMAP8 NLRC3 TRBV5-4 TRAPPC10 TRAV23DV6 GPR171
JAML FGD3 PTPN22 TBC1D10C S1PR1 RBL2 SMAP2 FLI1 JADE2 PARP8 CYTH1 RNF166 LDLRAP1 CARD11 CISH SORL1 CD7 HLA-A EVL CCR4 ARHGEF3 TRAC LRCH4 P2RY8 IL17RA
ARHGAP9 SP100 IL2RG THEMIS TNFAIP3 KAT6A TRAV38-2DV8 DOCK8 TRBC1 BTN3A3 TRBV24-1 PTPRC CCDC88C HLA-E RESF1 STARD5 TNFAIP8 PRKCH RORA GIMAP6 HIVEP2 MSL3 CARMIL2 PIK3IP1 SNRK
EMB CSK INPP4A TRBV5-6 LYST MBNL1 E2F3P1 CACNA1I TRAF3IP3 TMEM154 TC2N GRAPL RP11-564A8.8 FGL2 SKAP1 RAPGEF6 CHMP7 GIMAP1 RASSF5 CORO1A DEF6 SNX20 TRAV8-4 OXNAD1 TESPA1
CCDC69 ZC3H12D KCNA3 WIPF1 GIMAP2 CYTIP SEPTIN1 CTB-133G6.1 GIMAP5 CTSS IL7R ADGRE5 ARHGAP4 RAC2 P2RY10 MSN SELPLG FNBP1 IL27RA EVI2B HCLS1 PRKCQ STK17B TRBV15 CTD-2207O23.3
SLFN5 RCAN3 ARHGAP25 PIK3CD PTPRJ ANKRD44 GIMAP4 ZNF276 JAK3 DGKA CYLD HECA TAP1 ARHGEF1 TRABD2A SIDT1 STK4 DOCK2 FMNL1 HAPLN3 FOXP3 ARAP2 WAS RAB27A PBXIP1
FYN GVINP1 KDM7A LNPEP TMC8 NFATC2 TRAT1 SH2D2A PGGHG SELL CD3E TEP1 APOL6 ITPKB ZAP70 PSD4 SLC12A6 KLF2 ZNF101 PARP15 IPCEF1 ATM RASAL3 MAP3K1 GRAP2
SASH3 ARHGAP45 IL12RB1 RNF125 RNF213 TRANK1 PCSK7 AC013264.1 AOAH GBP5 TMEM63A CCDC88B ICOS PPM1M ETS1 ACAP1 TXNIP CD48 NCKAP1L BTN3A1 APBB1IP GPRIN3 PIK3R5 LCK SP140
SPATA13 TRAV13-2 CRLF3 NLRC5 TRAV20 STK10 LCP1 PLCB2 GMIP IL10RA MLLT6 RASGRP1 DOCK11 RCSD1 DOCK10 DNAH1 FLT3LG RIPOR2 AKAP13 CD53 MYO1G GIMAP7 DENND1C CD4 ATXN7
CD3G ZNF831 ITGA4 IKZF1 CLEC2D FAM78A RP11-686D22.10 IL16 IKZF3 LCP2 TMEM71 HELB INPP4B SP110 CFLAR TRIM38 GPSM3 PAG1 GBP4 PARVG CCND3 CD5 LIMD2 AKNA FYB1
STK38 SSH2 GBP2 OGT PRF1 BCL11B DENND2D SAMHD1 CD28 SUN2 ARHGAP30 CELF2 TNFRSF4 LSP1 SLFN12L IRF1 SMCHD1 NLRP1 SYTL3 UBASH3A CARD8 SYNRG TRBC2 B2M RAB43
BICDL1 TIGIT BTG1 CD247 SPOCK2 RASGRP2 ERAP2 STAT6 JAK1 PSTPIP1 EEIG1 RP11-1094M14.8 SP140L LAT TCF7 TMC6 ADCY7 HLA-B KLF13 SATB1 ITGAL SH2D1A GPR174 ATP8B2
